Organism: Danio rerio
Source: Alliance of Genome Resources disease annotations
Evidence codes: IEA electronic annotation

Associated genes (9):
- nus1 (NUS1 dehydrodolichyl diphosphate synthase subunit): implicated via orthology, IEA based on NUS1 (Sce)
- alg3 (ALG3 alpha-1,3- mannosyltransferase): implicated via orthology, IEA based on ALG3 (Sce)
- aglb (amylo-alpha-1,6-glucosidase and 4-alpha-glucanotransferase b): implicated via orthology, IEA based on agl-1 (Cel)
- agla (amylo-alpha-1,6-glucosidase and 4-alpha-glucanotransferase a): implicated via orthology, IEA based on agl-1 (Cel)
- b4galt1l (DP-Gal:betaGlcNAc beta 1,4- galactosyltransferase, polypeptide 1, like): implicated via orthology, IEA based on B4GALT1 (Hsa)
- ogt.1 (O-linked N-acetylglucosamine (GlcNAc) transferase, tandem duplicate 1): implicated via orthology, IEA based on Ogt (Mmu)
- alg1 (ALG1 chitobiosyldiphosphodolichol beta-mannosyltransferase): implicated via orthology, IEA based on ALG1 (Sce)
- b4galt1 (beta-1,4-galactosyltransferase 1): implicated via orthology, IEA based on B4GALT1 (Hsa)
- pmm2 (phosphomannomutase 2): implicated via orthology, IEA based on PMM2 (Hsa)

Further genes annotated to more specific terms (66):
alg11, alg12, alg13, alg2, alg5, alg6, alg8, alg9, atp6ap1a, atp6ap1b, atp6ap2, cad, camlg, cog1, cog2, cog3, cog4, cog5, cog6, cog7, cog8, ctns, ddost, dhrsx, dolk,
dpagt1, dpm1, dpm2, dpm3, edem3, galnt2, get4, gmds, gmppaa, gmppab, igf1, igf2a, igf2b, igfals, igfbp3, magt1, man2b2, mgat2, mogs, mpdu1a, mpdu1b, mpi, pgm1, pgm5, rft1,
slc35a1, slc35a2, slc35c1, slc37a4a, slc37a4b, slc39a8, srd5a3, ssr4, stt3a, stt3b, stx5a, stx5al, tmem165, uggt1, vma12, vma22

Disease: congenital disorder of glycosylation
A carbohydrate metabolic disorder that involves deficient or defective glycosylation of a variety of tissue proteins and/or lipids.
Identifier: DOID:5212
Synonyms: carbohydrate-deficient glycoprotein syndrome; carbohydrate-deficient glycoprotein syndromes; congenital disorders of glycosylation
Parent terms: is a physical disorder; is a carbohydrate metabolic disorder
Child terms with annotated genes: congenital disorder of glycosylation type I (36); congenital disorder of glycosylation type II (33); developmental and epileptic encephalopathy 50 (1); alacrima, achalasia, and impaired intellectual development syndrome (2)
